Organism: Homo sapiens
Source: Harmonizome dataset Pathway Commons Protein-Protein Interactions
Set type: interacting protein
Association: protein-protein associations from low-throughput or high-throughput protein-protein interaction data
Measurement: association by data aggregation

Genes (813):
MAPK8 CAT CCT7 TPM3 COPS2 PRKAG1 MTPN CAMK2G RPL18 PABPC4 PRKAB1 TYK2 STK3 KRT19 COPB1 PKM RAB5A ACTN4 TNIP1 TBCA DLAT TANK SNRPA1 SNRNP40 IQGAP1
CDC42BPG PSMC3 GCN1 SNRPB2 ATG9A SPEG EIF3G SSR1 MAP2K2 EPHB4 GAPDH MTOR STK33 SYK RPS24 CAPZB HNRNPD NAP1L1 EEF1B2 GMFB SNRPD2 INSR CAMK2D ADSS2 MYD88
KTN1 TTLL12 PDPK1 PRKD2 NCDN RPS2 EPPK1 UPF1 AZI2 SF3B3 VAMP3 ABL2 SACK1H RBMX MST1R CAMK2A FMR1 CDK9 CKMT1A YBEY SRP9 TEC PSMD1 HNRNPM ATIC
FHL1 XRCC6 ANKRD28 PRPF4 RPS20 BPNT1 JAK1 PSMA4 H1-1 H2BC7 ATP5F1A NAA15 HSPB1 RPL6 RPS23 SF3B1 PKN1 MCM2 YWHAZ TRAF2 RPS25 RPS6KA1 XRN2 DDOST PCMT1
RPS7 YWHAE SIK2 PFDN5 HRNR GSK3B ATP5F1B UBA52 KRT77 HNRNPA1 ANKHD1 PPL IFIH1 YARS1 VMA21 SF3B4 MARK1 NFKB2 PSMD3 RPS18 SF3A1 PELI1 MAFB EIF4G1 TOMM34
MTREX IKBKB TICAM1 QARS HMMR UBE2I NMRAL1 IGF2BP1 TPT1 DYNC1LI2 PSMA7 KRT80 GAK EWSR1 CCT5 THOP1 H4C6 LTA4H HMGB1 HACD3 HSPE1 PSMC2 RPS6KA3 PRKCSH IMPDH2
AXL TARS1 BCAP31 RPL22 RPS28 GSN CAPRIN1 MRE11 DARS1 PRKCA LGALS3BP HDAC2 DDX20 RPN2 NFKBIE UBE2V1 KRT2 DDT AURKA MSN CBR1 PIGK KRT73 AP2B1 SEC22B
RPS29 CCT2 PGRMC2 DHX15 PABPC1 CCNT1 RPS21 OPTN RPLP0 STRAP PFAS KRT78 RUVBL1 COPA APBA3 PSMC4 SAR1A HSDL2 ACP1 MIF NAA20 MYO6 PFKP HSPA4 NFKBIA
UBE2M RPL27A HCK GLOD4 ACTL6A FH EPHA2 SRP14 ETFA TNPO1 PSMD6 DDX21 RANGAP1 TNK2 CHUK PFDN2 POLR1C NUMA1 KIF5B FLG2 TTN RPSA HADHA SGPL1 NSUN2
XPO5 KRT13 GNB2 RPL37A SQSTM1 RPS8 SPTAN1 KRT15 PRPF6 UTRN GLRX3 CAVIN1 CSNK2A1 IRF3 POLR1A SDHB PSMC1 CAMKK2 HNRNPR NPM1 MTPAP SMARCA4 CAD KRT14 PTK2
HNRNPUL1 ARAF STING1 SIKE1 RIGI PSMD11 SND1 PFKL REL RBBP7 SEPTIN2 TPR PSMC6 SRM WEE1 ROCK2 EEA1 EIF3F PRKDC RPS16 RAN ULK3 CISD2 RPL19 PPP4C
ACVR1 SPTBN1 RDX UBE2K RPS4X NCBP2 CDK2 PTK2B NAA10 HTATSF1 PLS3 KRT17 PPIA MRPS14 HYOU1 CAMK2B TFRC EFTUD2 COTL1 HNRNPC RPS6KA4 TMED10 RHOC RARS1 DCD
MERTK SFPQ VDAC3 IGF2BP3 RPL13A HPRT1 BIRC2 PRKAA1 ACLY CYCS NOP2 UCHL1 PSMB4 MAP2K1 MAP3K1 LAMB2 MLEC PUF60 PTGES3 AIMP1 IRAK1 KARS1 SGTA RACK1 KRT6A
MAP1B TAGLN2 PSMD2 MARK3 ACOX1 TUBB3 TRAF3 ABCD3 HSP90AB1 AP2A1 AGO2 YWHAQ MYH10 RPS6 SKP1 FUS PLK4 GANAB ARG1 IGF1R RPL30 ANXA1 XPO1 N4BP1 EIF3D
TRAF3IP2 TNK1 S100A8 PLP2 JUP PSMC5 SUB1 LSM12 KPNB1 EZR LIMK1 PSME3 NAPA SRC PPP6R2 TUBB4A CYRIB MYL6 PSMD14 DNAJB1 ZNF326 ALB MRPL12 ERG28 PML
RPS13 CPSF6 FKBP5 TUBB4B RPS27 TGM3 GNL3 PLEC EEF1D UBC AGRN AKR1B1 NUDT21 ATP5PB RPS14 PCNA ABL1 SNRNP200 SNRPE ATP2A2 RPL17 MRPL14 RIPK2 RNF11 DDB1
EIF4H TP53BP1 GRWD1 YBX1 MET CDC37 DYNC1H1 SERBP1 COPB2 PDIA6 CAPZA1 KRT5 RBM8A HSP90B1 NTMT1 TXLNA SOD2 PNP MVP AP1S1 CDC5L AIMP2 EEF1G RPL5 ALK
MSH6 EIF5 EIF3E EMC3 MZT2B RB1CC1 FBXW11 RPL35A KRT16 AP2M1 TWF1 STK16 TSNAX SMARCC1 PRKAA2 GARS1 PPIB PDCD5 PSMA1 HSPD1 PGD DHX9 TICAM2 TBR1 TMED2
TOPORS DCPH1 SNX3 HEBP1 ALDH3A2 RPL10A CKAP4 CLIC1 DAD1 MYH9 CNPY2 EIF3H COX4I1 RPL23A TRIM28 MAD2L1 TALDO1 SET HSPA1B ACOT13 MARS1 G3BP1 KRT10 TUBA1C SFXN1
FER SLK HNRNPF SMC4 RAB21 SMC2 FXR2 EIF3L LYPLA1 FOXO3 ITGB4 KIF11 PPP2R1A PSMD12 DCTN2 KRT4 RPL8 PRMT1 HNRNPUL2 RPL7 YWHAG HDAC6 MBP TCP1 RPS6KA6
IDS ACACA RPS15A DYNC1LI1 PTPN11 KRT1 CAMK1D LAGE3 NUAK1 KRT6B MYBBP1A KLB LYZ TRIM27 TMED9 RAB14 ASAH1 RELA GOLGA2 RRBP1 RAB11A FLII STK10 LARP4B FAM120A
S100A9 GTF2I SERPINB12 THOC2 EIF3B IKBKG EIF3I PIM1 AK2 BTF3 MIB1 RPS3A MELK DDX5 MYL12A POLR2H SIK3 RAB7A XIAP NEK11 CDK3 MANF CDKN2A TPD52 RPL32
SHMT2 ACTG1 PRKAB2 PCBP1 SF3B2 CCT6A PDIA4 EPHA7 RPS11 SUMO1 MAT2A GEMIN5 LIMA1 RAD50 RPL10 COPE NUDT5 UGGT1 CSE1L ENO1 GRB2 RPS3 PSMD7 GSK3A TNFAIP3
TRMT112 PHKG2 TKFC HNRNPAB PRKAG2 UBE2N DSTYK SBDS CD209 VDAC1 ACAD11 SSB ERP29 KRT7 KRT9 CSNK2A2 RPL27 MAP4K3 GMPS GYS1 CYLD AURKB LYN EIF3C MATR3
MARK4 GSPT1 TSN FAM162A PRPF19 MAPK1 SAE1 ISYNA1 LETM1 EPRS1 ARFGEF2 TUBB RRM1 PKN2 MAPK9 MIX23 LRPPRC GOLGB1 KRT8 SYNCRIP PDHB IPO7 NARS1 LIMK2 HNRNPH1
RBBP5 CALCOCO2 PTBP1 RPL31 PSMB1 NEK9 UBA2 NIP7 EEF2 SUMO3 ST13 TBKBP1 FLNB PSMD13 NONO HNRNPDL PHB2 TAX1BP1 VCP PTRH2 LARS1 TRIM6 TUBA3C RPL18A ECHS1
HDAC1 TPD52L2 PSMA6 OTUB1 ESR1 MARK2 AAK1 SRPK1 IRF5 RPL13 RPS12 RUVBL2 HNRNPA2B1 ILF3 CLTC NAT10 CCT4 RPL15 BRD3 TKT ACOT8 ETFB SEC23B CSTF3 ANP32A
RPL12 DNAJC10 HNRNPL PPP6R1 HNRNPU RPL24 PHB1 ECPAS PRKACA CTPS1 ALYREF KRT18 AHNAK RPLP1 PDXK RPL14 CASP7 RPS19 TBK1 GPRC5A RPS9 PSMB6 RPS10 EIF2S3 CALM1
ATP5PO TFAM CRYZ MAP4K2 TUBA1B BMP2K RNF31 IARS1 TUBA4A DYNLL1 DNAJC13 PITPNB PPP2CB DYNC1I2 DLST NASP HSPA9 ILF2 DSTN PSMA2 STK4 PRDX5 FLNA RANBP2 HSD17B4
SUMO2 ASNS EGFR SURF4 PRPF8 STIP1 HSPA5 DDR1 CHLSN CCT3 IRF7 PARP1 PSME2 ZC3H15 PRDX1 ELAVL1 PGRMC1 TMEM33 LMNA MAVS DSC1 NQO2 FASN PFDN1 HSPA8
PDCD6IP ETF1 DSP ANXA2 RPS26 HSP90AA1 PAK1 HNRNPK RPL4 HMGCS1 TFG HSPH1 GLO1 EXOSC10 PRKCD RPL7A BAG2 DST FABP5 FBXO22 MDN1 HNRNPA3 STAU1 LARP1 OBSL1
PSMB3 CDC42BPA APOB MAPRE1 CACYBP CUL1 MAP3K11 TNIK BIRC3 MAP4K5 YES1 C11orf58 PSMD4 RPN1 GEMIN4 MAPK14 CALR LRRC59 EIF3A DDX3X APRT RANBP1 RPL23 NUCLEOLIN PPP6C
DSG1 SPR RPL3 PA2G4 RAB5C SDHA RPL11 EIF3M RPS5 CHMP2A SNRPD3 RPL36 COL8A1

Set: IKBKE
inhibitor of kappa light polypeptide gene enhancer in B-cells, kinase epsilon. IKBKE is a noncanonical I-kappa-B (see MIM 164008) kinase (IKK) that is essential for regulating antiviral signaling pathways. IKBKE has also been identified as a breast cancer (MIM 114480) oncogene and is amplified and overexpressed in over 30% of breast carcinomas and breast cancer cell lines (Hutti et al., 2009 [PubMed 19481526]).[supplied by OMIM, Oct 2009] (NCBI Entrez Gene Database, 9641)
Link: http://www.ncbi.nlm.nih.gov/gene/9641
